# pyridine-containing compound metabolic process

Organism: Xenopus tropicalis
Source: Gene Ontology annotations
Aspect: biological process
Evidence codes: IEA electronic annotation

The chemical reactions and pathways involving a pyridine-containing compound, i.e. any compound that contains pyridine or a formal derivative thereof.

Genes annotated directly (2):
- nmrk1 (nicotinamide riboside kinase 1): acts upstream of or within, IEA
- nmrk2 (nicotinamide riboside kinase 2): acts upstream of or within, IEA

Further genes annotated to more specific terms (71):
afmid, aldh1l1, aldh1l2, aldoa, aldob, aldoc, aspdh, bpgm, eno1, eno3, eno4, g6pd, gapdh, gck, gfod3, gpd2, gpi, h6pd, haao, hk1, hk3, hkdc1, hkdc1l, idh1, idh2,
ido2, kmo, kynu, LOC100490887, LOC100492955, LOC100493823, LOC105947067, mdh1, mdh1b, nadk, nadk2, nadsyn1, nampt, naprt, naxd, nmnat1, nmnat2, nnt, nudt12, nudt17, pdxk, pfkm, pfkp, pgam1, pgam2,
pgd, pgk1, pgls, pklr, pkm, plpbp, pnp, pnpo, qprt, rbks, rpe, rpia, sarm1, shpk, slc25a12, slc25a13, slc25a18, slc25a22l, taldo1, tkt, tpi1

Identifier: GO:0072524
Synonyms: pyridine and derivative metabolic process; pyridine-containing compound metabolism
Parent terms: is a metabolic process
Child terms with annotated genes: vitamin B6 metabolic process (3); nicotinamide nucleotide metabolic process (68); quinolinate metabolic process (4); pyridine-containing compound biosynthetic process (17); pyridine-containing compound catabolic process (28)
